Heinz body anemia
Homo sapiens, Human Phenotype Ontology gene annotations

Anemia characterized by abnormal intracellular inclusions, composed of denatured hemoglobin, found on the membrane of red blood cells.

Identifier: HP:0005511
Synonyms: Heinz body anaemia
Parent terms: is a Hemolytic anemia

Genes with this phenotype in their diseases (3):
- HBA1 (hemoglobin subunit alpha 1): Heinz body anemia (OMIM:140700)
- HBA2 (hemoglobin subunit alpha 2): Heinz body anemia (OMIM:140700)
- HBB (hemoglobin subunit beta): Heinz body anemia (OMIM:140700)
